Gene set: PECAPJ15
Species: Homo sapiens
Database: Harmonizome dataset CCLE Cell Line Gene Expression Profiles
Description: cell line derived from upper_aerodigestive_tract (Cancer Cell Line Encyclopedia)
Set type: cell line
Association: gene-cell line associations by differential expression of gene across cell lines
Measurement: gene expression by microarray

High expression (168):
TUBBP5, IGHV3-73, TRIM78P, SAMD9, MAN1B1, SREK1, SNHG7, CLDND2, OR2W1, TMEM203, PILRB, DNAJB8-AS1, DPH7, SLC71A2, SHISA5, IFNL1, GHRLOS, OR2J2, DAOA-AS1, MUC4, LOC644135, SAMD9L, CARD19, PANK2, PTPDC1,
ANKIB1, OASL, EIF2AK2, RTP4, PPP1R3A, NT5C3A, APOL6, SPTLC1, TUT7, IGHMBP2, MPPE1, PRSS21, IPPK, SNAPC4, PAXX, TRAV23DV6, SLC25A36, C11orf42, RPL13AP17, LOC100506286, WDR90, DHX58, MAGEB4, SPINK7, IDNK,
KLK8, LOC400654, TMEM250, SLC52A1, LINC03122, LYPD3, PPP1R26, TRIM56, ENTR1, ERP44, CATSPER2, FANCC, PAK6, SLC19A4P, SLC15A3, SURF1, NTN5, CTSV, RSAD2, ERCC6L2, GATAD1, ANAPC2, FXYD5, PDE6C, LOC647323,
IFI6, EXD3, ISG15, NOL8, MIR205, SPRR1A, DMWD, CDC14C, ZC3HAV1, NELFB, INPP1, MOCOS, ZNFX1, UBE2DNL, KRT15, FXYD3, GTPBP10, PRSS37, GALNTL5, SPACA9, NAA35, DELEC1, LCN12, PCDH15, AP5B1,
IFI27, PIGZ, NRARP, CLDN7, GPR87, DRC3, EHMT1, NDOR1, TBX6, ELP2, TOR4A, TMEM35B, MIR205HG, XAF1, SRD5A2, INPP5E, TPRXL, BPIFB6, QSOX2, PARP14, LINC00488, GIGYF1, GAST, SFT2D3, KDM1A,
LMLN, VPS50, CASQ1, OTUD1, CDH9, LINC00347, MYH3, SEC16A, PARP12, FLG2, SPINK6, ETV7, NOS1AP, AMDHD1, SSH2, PRRG2, MTERF1, KLK9, C16orf78, PCDHGC5, CCL5, C2orf80, DUOX2, CFAP69, STARD6,
NOXRED1, CLUHP3, TRAF2, LINC00479, BET1, LAMP1, CDC14B, SLC9A8, CREG2, CIMIP4, SPRR1B, CYSRT1, MYEOV, PLCZ1, LY6D, RABL6, CYP26A1, ASIP

Low expression (167):
LAMTOR5, ATP5PB, ACOT12, BPI, DEFB119, DDX20, ATP5ME, RTEL1-TNFRSF6B, ZFAT, WDR77, GPHB5, MYH2, GHRHR, OTOS, POLR3D, IGSF6, NDUFB6, FGF22, R3HCC1, ART5, ZNF607, TRMT2A, FAM170A, C19orf53, LOXHD1,
TPGS1, NDUFB7, AAMP, NPM3, NDUFAF8, CCT8, LONP1, XRRA1, NOL6, HLA-DRB6, VIRMA, APOOL, POLR2E, NPVF, CLK3, ARL6IP4, HSP90AB1, BAP1, NDUFB8, REC114, C11orf21, C8B, PBK, CARD18, ITFG2,
LOC285000, MRPL38, C8orf33, CBX8, MYL4, RRP12, ATP5PF, EPOR, SGTA, ZNF350, AEBP1, TMEM259, TBC1D21, POLR1E, ZAR1, MRGPRG-AS1, NPIPB15, IQCN, SZRD1, KAZALD1, TRMT1, ACTR1A, GADD45GIP1, KXD1, CLEC4F,
SHMT2, EIF2B4, GREP1, SIM1, APPL1, SNAPC3, PPP2R5D, LOC171391, ZIM2, FXYD4, PPY2P, IGLV3-1, LINC00494, TPRKB, MARS1, TNFRSF19, CCR3, RPA4, SCGB2B2, BYSL, SNX1, STK16, TIMM8B, PGAM5, ROCK1,
INTS1, PIN1, TLN1, NONO, HAMP, SPINK1, ZNF783, ZNF30, LOC283194, RPL3, C16orf86, RAP1A, DDX49, RAB35, UQCRC1, NUDT16L1, WDFY4, ZNF614, CA7, ATP5PO, TMEM169, CHRNE, LINC00327, PDHB, DHPS,
ABCA8, HOXB4, RASSF1, EXOSC4, ZNF426, NDUFB3, ZNF816, USP39, NECAP1, LYZ, ZNF777, LRRTM1, NBPF3, TARBP2, PSTK, ENAM, ISOC2, MYH7B, OAZ1, PTGIS, TSR3, MAGEB1, CD53, SON, DAPK3,
C19orf47, RPL5, ZBTB12, RNF220, LOC284379, TXNRD2, BOLA3, SLC35G3, ARHGAP19, NDST2, PABPC1L2B, DDX1, ARF1, GLYCTK, ZNF442, GPN3, BPIFB4
